# ESR2 (estrogen receptor 2)

Organism: Homo sapiens
Source: TFLink, small- and large-scale evidence

Targets (3155):
A4GALT, AAAS, ABCA3, ABCB1, ABCB9, ABCC11, ABCC3, ABCC5, ABCC8, ABCD3, ABCD4, ABCG2, ABHD12, ABHD13, ABHD17C, ABHD18, ABHD2, ABHD5, ABL2, ABR, ABRACL, ABTB1, ACAA1, ACADVL, ACAP2,
ACAP3, ACAT1, ACBD4, ACBD5, ACCS, ACER2, ACHE, ACIN1, ACKR2, ACOT6, ACP1, ACP2, ACP5, ACP6, ACSL5, ACSL6, ACSM3, ACTB, ACTG1, ACTN1, ACTN4, ACTR1A, ACVR1C, ACYP1, ADAMTS1,
ADAMTS17, ADAMTS6, ADAMTSL4, ADAMTSL5, ADAT3, ADCK2, ADCK5, ADCY10, ADCY4, ADD1, ADGRB2, ADGRB3, ADGRD1, ADGRF5, ADGRG1, ADGRV1, ADH5, ADNP, ADORA1, ADRM1, AFF1, AFF4, AFG3L2, AGAP1, AGBL5,
AGPAT1, AGT, AGTRAP, AHCY, AHCYL1, AHNAK, AHRR, AIG1, AIM2, AIRIM, AK4, AK7, AKAP1, AKAP19, AKAP5, AKAP6, AKAP7, AKAP8, AKIRIN1, AKR1D1, AKR7A2, ALDH16A1, ALDH1A2, ALDH1A3, ALDH2,
ALDH3A2, ALDH3B1, ALDH4A1, ALDH5A1, ALDOA, ALG11, ALK, ALKBH4, ALOX5AP, ALPL, ALPP, ALS2CL, AMMECR1, AMOTL1, AMOTL2, AMPD2, AMPD3, AMT, AMZ1, ANAPC2, ANGPT1, ANGPT4, ANGPTL4, ANKDD1A, ANKFN1,
ANKHD1, ANKRD1, ANKRD11, ANKRD12, ANKRD13A, ANKRD2, ANKRD36B, ANKZF1, ANO10, ANO4, ANO7, ANO8, ANP32A, ANP32E, ANXA11, ANXA2, ANXA3, ANXA8, ANXA9, AP1M1, AP3B2, AP3D1, AP3M1, AP4E1, AP4M1,
APAF1, APBA2, APBB1, APBB3, APC2, APOL1, APOM, APP, APRT, AQP3, AQP5, AQP7, ARAP3, AREL1, ARFGEF2, ARFGEF3, ARFIP2, ARFRP1, ARHGAP17, ARHGAP21, ARHGAP22, ARHGAP23, ARHGAP27, ARHGAP4, ARHGAP40,
ARHGAP45, ARHGAP8, ARHGDIA, ARHGEF17, ARHGEF18, ARHGEF2, ARHGEF37, ARHGEF39, ARHGEF6, ARID1A, ARID1B, ARID4A, ARID5B, ARIH2, ARK2N, ARL13B, ARL16, ARL2BP, ARL4A, ARL6, ARL6IP4, ARL6IP6, ARMC6, ARMC9, ARMH4,
ARNT2, ARPC1B, ARPP19, ARRDC2, ASAP1, ASAP3, ASB1, ASB16, ASB2, ASGR1, ASIC1, ASPG, ASPNAT, ASPSCR1, ASS1, ASTN2, ATAD1, ATAD2, ATF7IP2, ATG10, ATG16L2, ATG4D, ATG5, ATG9A, ATL1,
ATL2, ATOSB, ATOX1, ATP10D, ATP1A1, ATP1A3, ATP1B1, ATP2A1, ATP5F1E, ATP5F1EP2, ATP5MC2, ATP5MC3, ATP5PB, ATP6V0A1, ATP6V0C, ATP6V1C2, ATP6V1D, ATP6V1E1, ATP6V1E2, ATP7B, ATPAF1, ATXN2, ATXN7, AUP1, AVP,
AVPI1, AXL, AZIN1, AZIN2, B3GALT4, B3GAT3, B9D1, BACE1, BACH1, BACH2, BAG5, BAG6, BAIAP2, BAIAP2L2, BAP1, BAZ1A, BBOF1, BBS9, BCAP29, BCAR1, BCAR3, BCL2L12, BCL2L13, BCL3, BCL6,
BCL7B, BCL9, BCL9L, BCR, BDNF, BDP1, BECN1, BFSP1, BHLHE40, BICDL1, BIN1, BIRC2, BIRC3, BIRC5, BIRC7, BLCAP, BLOC1S2, BLTP2, BLVRB, BMP1, BMP10, BMPR1A, BNC2, BOD1L1, BOLA3,
BOP1, BORCS5, BRCA2, BRD1, BRD10, BRD4, BRI3, BRI3BP, BRPF3, BRSK1, BRWD1, BSCL2, BSG, BTBD7, BZW1, C11orf24, C11orf68, C11orf71, C11orf86, C12orf60, C14orf132, C14orf180, C16orf86, C17orf67, C19orf33,
C1orf122, C1orf21, C1orf216, C1orf53, C1orf56, C1QTNF1, C1QTNF6, C1RL, C20orf141, C2orf68, C2orf92, C3, C3orf70, C4orf36, C5AR2, C8orf58, C8orf76, C9orf50, CA12, CA13, CAAP1, CABIN1, CABLES2, CACNA1D, CACNA1H,
CACNA2D3, CACNA2D4, CACNB2, CACNB4, CADPS2, CALM1, CALM2, CALM3, CAMK2B, CAMK4, CAMKK2, CAMLG, CAMTA1, CANX, CAP1, CAP2, CAPN12, CAPN15, CAPN2, CAPN8, CAPRIN2, CAPZA2, CAPZB, CARD10, CARD19,
CARD8, CARM1, CARMIL3, CASKIN2, CASP2, CASP7, CASP8, CAST, CASTOR3P, CBFB, CBX5, CBY1, CC2D1B, CC2D2B, CCBE1, CCDC107, CCDC12, CCDC125, CCDC126, CCDC138, CCDC24, CCDC33, CCDC47, CCDC68, CCDC74A,
CCDC74B, CCDC78, CCDC82, CCDC85B, CCDC88B, CCDC88C, CCDC91, CCDC92, CCN2, CCN5, CCNA1, CCNC, CCND1, CCNE1, CCNL2, CCNO, CCNP, CCPG1, CCR3, CCT5, CCT7, CD151, CD163L1, CD164, CD22,
CD276, CD34, CD4, CD59, CD68, CD70, CD79A, CD82, CD83, CD9, CDC14B, CDC27, CDC34, CDC42BPG, CDC42EP1, CDC42EP3, CDC50A, CDC6, CDC73, CDCA7L, CDCA8, CDH1, CDH26, CDHR2, CDK11A,
CDK11B, CDK17, CDK2, CDK5, CDK5RAP2, CDKN1A, CDKN2AIP, CDKN2C, CDKN2D, CDS1, CEACAM7, CEBPA, CEBPB, CEBPG, CECR2, CELF1, CELF5, CELSR1, CEMIP2, CENPA, CENPH, CENPT, CENPV, CEP112, CEP128,
CEP15, CEP250, CEP350, CEP43, CEP85, CEP95, CEPT1, CERK, CERS5, CERS6, CETP, CFAP206, CFAP20DC, CFAP410, CFAP61, CFAP96, CFAP99, CFD, CFDP1, CFLAR, CGREF1, CHAMP1, CHAT, CHCHD10, CHCHD2,
CHD3, CHD9, CHDH, CHERP, CHI3L2, CHML, CHMP4A, CHMP5, CHPT1, CHRM4, CHRNA5, CHRNE, CHST15, CIB1, CIB2, CIBAR1, CIDEB, CIRBP, CIROZ, CIZ1, CLASP1, CLASP2, CLCN2, CLCN4, CLCN6,
CLCNKA, CLDN4, CLDN5, CLDN6, CLDN7, CLEC4M, CLK3, CLK4, CLN5, CLN8, CLNK, CLOCK, CLPB, CLPTM1, CLTA, CLTCL1, CLU, CLUH, CLUL1, CNBD2, CNDP2, CNGA1, CNGA3, CNIH1, CNIH3,
CNOT11, CNOT12, CNOT6L, COA7, COA8, COG1, COG5, COL16A1, COL17A1, COL22A1, COL24A1, COL6A1, COL7A1, COL8A2, COL9A1, COL9A2, COLGALT1, COMMD5, COMTD1, COPS5, COPS7A, COQ4, COQ5, CORO7, COX4I1,
COX5A, COX6C, COX7A2L, COXFA4, COXFA4L2, CPEB2, CPM, CPNE2, CPNE4, CPNE5, CPSF7, CPT1C, CPTP, CPVL, CPZ, CRADD, CRAT, CRB2, CREB5, CREBBP, CREBRF, CREBZF, CREG2, CRH, CRHBP,
CRIM1, CRIP2, CRK, CRKL, CRMP1, CRNKL1, CRPPA, CRTAP, CRTC1, CRTC3, CRX, CRYBA1, CRYM, CRYZ, CSMD2, CSNK1E, CSNK2A2, CSNK2B, CSPG5, CSPP1, CSRP1, CSRP2, CSRP3, CST1, CST3,
CST4, CST5, CSTB, CSTF1, CT62, CTDNEP1, CTDP1, CTDSP1, CTIF, CTNNA3, CTPS2, CTSA, CTSB, CTSD, CUEDC1, CUL9, CWF19L1, CXorf58, CXXC5, CYB561, CYB5R4, CYB5R5, CYGB, CYP19A1, CYP1A1,
CYP1B1, CYP27B1, CYP2R1, CYP39A1, CYP4B1, CYP4F11, CYP4V2, CYP51A1, CYP7B1, CYREN, CYRIB, CYTH1, DAAM1, DAGLA, DALRD3, DAP, DAPK2, DAXX, DBN1, DCAF11, DCAF13, DCAF4, DCAF6, DCAF8, DCBLD1,
DCBLD2, DCST2, DCUN1D2, DCUN1D3, DCUN1D4, DCUN1D5, DDAH2, DDHD1, DDIT3, DDIT4, DDO, DDX17, DDX41, DDX5, DDX59, DDX6, DDX60, DEAF1, DEF8, DEGS1, DEK, DELEC1, DENND11, DENND2B, DENND2C,
DENND2D, DEPDC5, DERA, DERL2, DGKD, DGKE, DGKH, DGKZ, DHCR7, DHFR, DHFR2, DHRS9, DHX29, DHX32, DHX40, DHX58, DIAPH1, DIP2C-AS1, DIPK2A, DIRAS1, DIS3L, DIS3L2, DISC1, DISP2, DKK1,
DKK3, DLAT, DLC1, DLG4, DLG5, DLL1, DLX4, DMBT1, DMKN, DMXL1, DNAAF10, DNAAF4, DNAAF6, DNAH11, DNAH17, DNAH2, DNAH9, DNAI1, DNAI4, DNAJB2, DNAJB5, DNAJB6, DNASE1, DNASE1L1, DNM1,
DNMT3A, DNPEP, DOCK9, DOK7, DOLPP1, DONSON, DPF1, DPH6, DPP8, DPP9, DPY19L4, DQX1, DRAM1, DRAM2, DRAP1, DRC10, DRC11L, DRC3, DRC4, DRC9, DSC2, DSCAML1, DSEL, DSG2, DSN1,
DSP, DSTN, DTNA, DTNB, DUSP10, DUSP16, DUSP18, DUSP22, DUSP28, DUSP3, DUSP5, DYNC1I2, DYNLRB2, DYNLT3, DYRK2, E2F3, E2F4, E2F8, E4F1, EARS2, EBAG9, EBF4, ECE1, ECI1, ECSIT,
EDARADD, EDC4, EDF1, EDIL3, EEA1, EEF1A1, EEF1AKMT3, EEF1D, EFHC1, EFHD1, EFNA1, EFNA5, EGF, EGFR, EGR1, EHBP1L1, EHD1, EHD2, EHD4, EIF2AK3, EIF2AK4, EIF2D, EIF2S1, EIF3A, EIF3B,
EIF3I, EIF3J, EIF4E1B, EIF4E2, EIF4G1, EIF4H, EIF5A, ELANE, ELAPOR1, ELF1, ELF3, ELL, ELOC, ELOVL7, ELP3, ELP5, ELP6, EMC3, EMC6, EMC8, EME2, EML3, EMP2, EMX1, EN2,
ENAH, ENDOV, ENG, ENGASE, ENKD1, ENKUR, ENO1, ENO3, ENTPD6, EOLA1, EP400, EP400P1, EPB41L2, EPB41L4A, EPDR1, EPHA10, EPHA2, EPHA4, EPRS1, EPS15L1, EPS8L2, ERC1, ERCC1, ERCC2, ERCC6,
ERCC8, ERG, ERGIC1, ERGIC3, ERI2, ERP44, ERRFI1, ERVK3-1, ESAM, ESPN, ESR2, ESRP2, ESRRA, ETFA, ETFB, ETFBKMT, ETNK2, ETS2, ETV4, ETV5, EXD3, EXOC3L4, EXOSC4, EXT1, EXT2,
EZH2, F12, F13A1, F2R, F3, FA2H, FAABTP, FAAH, FABP3, FADD, FADS3, FAH, FAM110A, FAM120B, FAM135A, FAM135B, FAM13C, FAM184A, FAM193A, FAM219A, FAM227A, FAM228B, FAM229A, FAM240B, FAM25A,
FAM25C, FAM25G, FAM3C, FAM53A, FAM89A, FANCD2, FANK1, FASN, FASTK, FAT1, FAXDC2, FBRS, FBXL3, FBXL6, FBXL7, FBXO2, FBXO31, FBXO34, FBXO38, FBXO44, FBXO46, FBXW5, FCHO2, FDXR, FECH,
FEN1, FERMT3, FES, FGF8, FGFR4, FHDC1, FHL2, FIBP, FIGNL1, FIZ1, FKBP4, FKBP7, FLAD1, FLI1, FLII, FLJ20019, FLNC, FLT1, FLT4, FMC1, FMN1, FMNL1, FMR1, FN1, FNDC3A,
FNIP2, FOS, FOXA1, FOXC1, FOXJ3, FOXK2, FOXM1, FOXN2, FOXN3, FOXO3, FOXO6, FOXP1, FOXS1, FPGS, FPR1, FPR2, FRMD3, FRMD5, FRMD8, FRRS1, FSAF1, FSCN2, FSD1, FST, FSTL3,
FTCDNL1, FTSJ3, FUCA2, FUNDC1, FUZ, FXR1, FXYD2, FYB1, FYN, G0S2, G2E3, G3BP1, G6PD, GABBR1, GABBR2, GABPA, GABPB1, GABRE, GADD45GIP1, GALK1, GALNT1, GALNT10, GALNT12, GAPDH, GAPVD1,
GART, GAS6, GATA2, GATA6, GATAD2A, GATD1, GBA2, GBE1, GCHFR, GCKR, GCLM, GCN1, GDF15, GDPD1, GDPGP1, GEN1, GFAP, GFER, GFI1B, GFUS, GGPS1, GHRHR, GIGYF1, GJC1, GLA,
GLB1L3, GLE1, GLRA1, GLS2, GLUD1, GMIP, GMNN, GNA13, GNA15, GNAQ, GNAS, GNAZ, GNG13, GNG3, GOLM2, GON7, GORASP1, GPAA1, GPANK1, GPER1, GPHN, GPI, GPNMB, GPR137, GPR160,
GPR35, GPR39, GPRC5A, GPRC5C, GPRIN2, GPS2, GPSM2, GPX3, GPX4, GRAMD1A, GRAMD2A, GRAMD4, GREB1, GRHL1, GRIK4, GRIN2D, GRIP1, GRK6, GRM1, GRPEL1, GSAP, GSTA4, GSTM3, GSTO1, GTF2IRD1,
GTF3A, GTF3C1, GTF3C2, GTPBP3, GUK1, GULP1, GZF1, H1-0, H2AC11, H2AC12, H2AC14, H2AC20, H2AC21, H2AC4, H2AC6, H2AC7, H2BC11, H2BC12, H2BC14, H2BC15, H2BC21, H2BC4, H2BC5, H3-3A, H4C1,
HACL2, HAGH, HAGHL, HAVCR2, HBB, HDAC7, HDGFL3, HDLBP, HEBP2, HECW1, HEG1, HELZ, HEMK1, HERC4, HERC5, HEXB, HEXIM2, HHAT, HID1, HINFP, HINT3, HIP1, HIPK3, HIRA, HIVEP1,
HK1, HLA-B, HLA-C, HLA-F, HLCS, HM13, HMBS, HMCN1, HMGA1, HMHB1, HNF4G, HNRNPAB, HNRNPD, HNRNPH1, HNRNPH2, HNRNPL, HNRNPUL1, HOMEZ, HOOK2, HOXA10, HOXA13, HOXA3, HOXA4, HOXA9, HOXB2,
HOXB3, HOXB8, HOXC10, HOXC6, HOXD10, HOXD11, HPCAL1, HPN, HPS1, HPS3, HRAS, HRH1, HRK, HROB, HSD11B2, HSD17B12, HSD17B3, HSF1, HSP90AA1, HSP90B1, HSPA8, HSPA9, HSPB1, HSPB7, HSPB8,
HSPG2, HTR3A, HTR3B, HTR5A, HTR6, HTRA1, HTRA2, HTT, HUS1, IBTK, ICA1, ICAM3, ID1, IDH1, IFFO1, IFITM10, IFNAR1, IFT122, IFT27, IFT46, IFT52, IGF1R, IGF2BP1, IGF2BP3, IGFBP3,
IGHA1, IGHV1-2, IGHV3-16, IGHV3-35, IGLJ4, IGLV2-33, IGSF11, IGSF6, IKBKB, IKBKG, IL10RB, IL11, IL15, IL17RB, IL1RAP, IL32, IL4R, IL5, IL6R, IL6ST, IL7R, ILK, INHA, INHBE, INKA2,
INO80, INPP1, INPP4B, INPP5D, INPPL1, INSM1, INSR, INTS11, INTS15, INTS5, IP6K3, IPO13, IPO5, IQANK1, IQCN, IQGAP1, IQSEC1, IRF2BP2, IRF3, IRS4, IRX3, IRX6, ISCA1, ISG20, ITGA2,
ITGA3, ITGA8, ITGAE, ITGAL, ITGB1, ITGB2, ITGB3, ITGB3BP, ITGB4, ITGB5, ITM2C, ITPK1, ITPKB, ITPR1, ITPR3, ITPRIPL1, ITSN2, IVL, JAG2, JAK1, JMJD1C, JMJD8, JPH2, JPT1, JPT2,
JRK, JUN, JUND, KANK1, KANK2, KANSL3, KAT2A, KAT5, KAT6A, KAT6B, KATNIP, KAZN, KBTBD3, KCMF1, KCNAB2, KCNC2, KCNC4, KCNE1, KCNH8, KCNIP4, KCNK1, KCNN1, KCNQ5, KCTD1, KCTD11,
KCTD13, KCTD16, KCTD2, KCTD6, KCTD7, KDELR1, KDM2B, KEAP1, KHDRBS3, KIAA0513, KIAA0586, KIAA1549, KIAA1671, KIF19, KIF1C, KIF21A, KIF2C, KIF5A, KIFBP, KIFC2, KISS1, KLC1, KLC4, KLF10, KLF11,
KLF13, KLF4, KLF7, KLHDC3, KLHDC8B, KLHL21, KLHL29, KLHL40, KLK15, KLRG2, KMT2B, KMT5B, KNCN, KPNA7, KRAS, KRT13, KRT15, KRT17, KRT19, KRT36, KRT7, KRT8, KRT80, KTN1, KXD1,
L3HYPDH, LAG3, LAMA1, LAMA5, LAMB1, LAMC2, LAMTOR2, LAMTOR5, LARP1, LASP1, LATS2, LBH, LBHD1, LBX2, LCA5L, LCAT, LCMT2, LCNL1, LCOR, LDB1, LDHA, LDHD, LDLR, LEMD2, LEPR,
LETMD1, LFNG, LGALS1, LGALS3BP, LGALSL, LHB, LHX4, LIFR, LIMD1, LIMD2, LIMK1, LIMS1, LIMS2, LIN54, LIN7C, LIN9, LINC02961, LIPI, LLGL2, LMAN1L, LMBR1, LMCD1, LMF2, LMNA, LMNB1,
LMNB2, LOC645967, LOC730098, LONRF1, LOX, LOXHD1, LOXL4, LPAR1, LPAR2, LRG1, LRIF1, LRIG1, LRIG3, LRMDA, LRP3, LRP5L, LRP6, LRR1, LRRC1, LRRC10B, LRRC20, LRRC28, LRRC34, LRRC37B, LRRC41,
LRRC58, LRRC61, LRRC74B, LRRC8E, LRRFIP1, LRRFIP2, LRWD1, LSM5, LSP1, LSR, LTAP1, LTBP1, LTBP3, LTBP4, LTBR, LTF, LTN1, LUC7L2, LUC7L3, LY6D, LY6E, LY6K, LYNX1, LYRM1, LYZ,
LYZL6, LZTS2, MAB21L4, MACF1, MACIR, MAD1L1, MAD2L1, MAD2L1BP, MADCAM1, MADD, MAF1, MAFF, MAFK, MAGI3, MAGOH, MALL, MALSU1, MAMDC4, MAML1, MAN1A2, MAN1B1, MANEAL, MANF, MAP1A, MAP1B,
MAP1LC3B, MAP2K2, MAP2K3, MAP3K2, MAP3K21, MAP3K5, MAP3K8, MAP4K5, MAP7D1, MAP7D3, MAP9, MAPDA, MAPK13, MAPK15, MAPK3, MAPK8IP2, MAPK8IP3, MAPK9, MARCHF10, MARK2, MARK4, MAST1, MAST2, MAT2A, MATN1,
MATN2, MATN4, MATR3, MAU2, MAZ, MB, MBD6, MCAM, MCCC2, MCF2L, MCFD2, MCM2, MCM3AP, MCOLN1, MCRIP2, MCTP2, MCUB, MDFIC, MDM2, ME3, MED12L, MED15, MED16, MED18, MED24,
MED25, MED26, MED30, MED7, MEF2A, MEF2D, MEGF6, MEIS1, MEIS3, MELK, MESD, MEST, METTL13, METTL6, MEX3A, MFSD11, MFSD8, MGAT4A, MGAT5, MGAT5B, MGLL, MGRN1, MICAL1, MICAL2, MICALL1,
MICALL2, MICOS10, MICOS10-NBL1, MID1, MIDN, MIEF1, MIEF2, MIER1, MIF, MINAR1, MINDY1, MINDY4, MINK1, MIOS, MIS12, MKNK2, MLEC, MLLT6, MLPH, MLST8, MLXIP, MMP2, MMP24OS, MMRN2, MNT,
MOAP1, MOB1A, MOB3A, MOB4, MOCS1, MOGAT3, MORC2, MORF4L1, MOV10, MOV10L1, MPC1, MPC2, MPHOSPH9, MPLKIP, MPP2, MPV17L2, MPZL3, MRAS, MRC2, MRGBP, MRGPRX4, MRM1, MROH7, MRPL2, MRPL34,
MRPL39, MRPL4, MRPL43, MRPS2, MRPS25, MRPS34, MRPS5, MRRF, MRS2, MSANTD2, MSH3, MSH6, MSMB, MST1, MT2A, MTA3, MTARC1, MTCH1, MTDH, MTERF2, MTERF3, MTHFD1L, MTHFSD, MTIF2, MTMR4,
MTR, MTREX, MTRFR, MTTP, MTUS1, MUC1, MUC12, MUS81, MYCBPAP, MYD88, MYEF2, MYEOV, MYH9, MYL11, MYL12B, MYL6, MYL6B, MYLK, MYO15A, MYO18A, MYO18B, MYO19, MYO1C, MYO1D, MYO6,
MYO9A, MYOF, MYOG, MYOM2, MYOT, MYRF, MYZAP, NAAA, NAB2, NABP2, NADK, NADSYN1, NAE1, NAGLU, NAIF1, NALF1, NAMPT, NAP1L1, NAP1L4, NAPB, NAPG, NAPRT, NAT8, NAT9, NAV2,
NBEAL2, NBL1, NBPF1, NBPF15, NBPF4, NCAPD3, NCAPG, NCAPH2, NCEH1, NCF2, NCOA1, NCOA2, NCOA3, NCOA7, NCOR2, NDFIP1, NDRG1, NDRG3, NDRG4, NDST1, NDUFAF2, NDUFAF3, NDUFB10, NDUFB9, NDUFC1,
NDUFV2, NEBL, NECAB3, NECTIN2, NEDD1, NEDD4L, NEK8, NEK9, NELFA, NEMP1, NEUROG2, NFAT5, NFE2L1, NFE2L2, NFKB2, NFKBIA, NFYA, NGF, NHEJ1, NHERF2, NHLRC1, NHSL1, NIBAN2, NICN1, NIM1K,
NINJ1, NINL, NIPAL1, NIPBL, NIPSNAP2, NIT1, NKAIN1, NKAIN2, NKPD1, NLRP2, NLRP3, NME3, NME6, NMNAT3, NMRAL1, NMT1, NNMT, NOB1, NOL3, NOL4L, NOL7, NOM1, NOP16, NOS3, NOTCH1,
NOTCH2, NOTCH2NLA, NOTUM, NPC1, NPEPL1, NPHS1, NPLOC4, NPPB, NPR2, NPR3, NPTX1, NR1H3, NR2F2, NR2F6, NR3C1, NR3C2, NR5A2, NRDC, NRF1, NRG2, NRG4, NRIP1, NRP1, NRP2, NRSN2,
NSD2, NSMAF, NSUN3, NSUN4, NT5C1A, NT5DC2, NT5DC3, NT5E, NTF4, NUB1, NUBP2, NUDCD3, NUDT15, NUDT16L1, NUDT2, NUDT22, NUDT3, NUDT8, NUF2, NUMA1, NUMB, NUP153, NUP62, NUP62CL, NUP93,
NUTF2, NXN, OARD1, OAZ1, OAZ2, OAZ3, OBSL1, OCEL1, OCIAD1, ODC1, OFCC1, OGFOD3, OGFRL1, OGT, OLIG1, OLR1, OPA3, OPLAH, ORAI1, ORC6, ORMDL3, OSBPL10, OSBPL2, OSBPL3, OSBPL9,
OTOF, OTOP2, OTUB1, OTUD1, OTUD6B, OVOL2, OXA1L, OXSR1, OXT, P2RX5, P2RX7, P3H4, P4HA2, PACS1, PACSIN2, PACSIN3, PADI4, PAFAH2, PAK6, PALM, PALMD, PALS2, PAM, PAPLN, PAPSS2,
PAQR8, PARK7, PARP12, PARP16, PARP2, PARP6, PATJ, PAXX, PBX1, PCBP2, PCCB, PCDH1, PCDH12, PCDH15, PCDH7, PCED1A, PCID2, PCNT, PCNX1, PCNX2, PCNX4, PCOLCE, PCOLCE2, PCSK7, PCTP,
PCYT1A, PCYT2, PDCD6IP, PDCL3, PDE7B, PDE8A, PDGFA, PDGFC, PDHX, PDIA6, PDK4, PDLIM1, PDLIM2, PDLIM3, PDLIM4, PDLIM7, PDS5A, PDXK, PDZK1, PDZRN3, PEDS1, PEDS1-UBE2V1, PELP1, PENK, PER1,
PER3, PERP, PEX10, PEX14, PFDN2, PFKFB3, PFKFB4, PFKM, PFN1, PGBD3, PGBD5, PGD, PGLYRP2, PGM1, PGR, PHC2, PHETA1, PHF1, PHF10, PHF11, PHF21B, PHF3, PHF5A, PHF7, PHLDA2,
PHLDB1, PHLDB2, PHPT1, PHYH, PHYHIP, PIDD1, PIERCE1, PIERCE2, PIGH, PIGL, PIGV, PIGW, PIK3AP1, PIK3R2, PIKFYVE, PIM1, PIMREG, PINK1, PIP4K2B, PIP5KL1, PIPOX, PITPNC1, PITPNM3, PIWIL4, PJVK,
PKD1, PKD2L2, PKM, PKP3, PLA2G15, PLA2G4D, PLA2G6, PLAAT3, PLAU, PLB1, PLCB2, PLCG1, PLD1, PLD2, PLD4, PLEC, PLEKHA2, PLEKHA3, PLEKHA8, PLEKHG5, PLEKHG6, PLEKHH1, PLEKHO1, PLIN2, PLIN3,
PLOD2, PLPP2, PLSCR3, PLXDC1, PLXNB1, PLXNB3, PMAIP1, PMEL, PMEPA1, PML, PNCK, PNKD, PNMT, PNO1, PNPLA2, PNRC1, PNRC2, PODXL, POLD4, POLDIP2, POLDIP3, POLG, POLR1A, POLR1G, POLR2A,
POLR2D, POMT2, PON3, POPDC1, POR, POU1F1, PPARA, PPARG, PPAT, PPFIA1, PPHLN1, PPIA, PPIC, PPIH, PPM1M, PPM1N, PPP1R12A, PPP1R13L, PPP1R18, PPP1R3D, PPP1R3E, PPP1R3F, PPP1R42, PPP2CB, PPP2R1B,
PPP2R2C, PPP3R1, PPP4C, PPP5C, PPP5D1P, PPT1, PPT2, PRADC1, PRCD, PRDM10, PRDM11, PRDM4, PRDM5, PRDX2, PRDX3, PRDX6, PREB, PRELID1, PREX1, PRICKLE1, PRICKLE3, PRKAB1, PRKACA, PRKACB, PRKAG2,
PRKCE, PRKCH, PRKD3, PRKRA, PRL, PRM3, PRMT2, PRMT2IP, PROB1, PRODH, PROP1, PRPF38B, PRPF40A, PRPSAP1, PRR16, PRR36, PRR7, PRRT1, PRSS2, PRSS23, PRSS27, PRUNE1, PRUNE2, PSD3, PSG4,
PSG6, PSG8, PSMA1, PSMA3, PSMA4, PSMA7, PSMD2, PSMD9, PSME2, PSME3IP1, PSMG2, PTDSS1, PTDSS2, PTGER1, PTGR1, PTGR3, PTMA, PTP4A1, PTP4A2, PTPA, PTPDC1, PTPN1, PTPN11, PTPN18, PTPN4,
PTPRC, PTPRH, PTPRO, PTPRS, PTS, PTTG1, PTTG1IP, PUM2, PURB, PUSL1, PVALB, PWWP3A, PXDN, PXMP2, PXYLP1, PYGB, QDPR, QKI, QNG1, QSOX1, R3HDM1, RAB11B, RAB11FIP3, RAB1A, RAB24,
RAB26, RAB27A, RAB34, RAB37, RAB3IL1, RAB40C, RAB5IF, RAD51AP2, RAD51C, RAD54L, RAG1, RAI1, RAI14, RALGAPA2, RALY, RANBP17, RANBP3, RANGAP1, RAPGEF2, RAPGEF4, RAPGEFL1, RARA, RARG, RASA2, RASD2,
RASGRF1, RASGRP2, RASSF10, RASSF4, RASSF8, RAVER1, RB1CC1, RBCK1, RBIS, RBM15, RBM17, RBM18, RBM19, RBM20, RBM23, RBM39, RBM5, RBM7, RBMS3, RBPJ, RCAN1, RCE1, RCOR3, RECQL, REEP4,
RENBP, REPIN1, RERG, RETREG1, RETREG3, REV3L, REX1BD, REXO2, REXO4, RFC2, RFC5, RFFL, RFLNA, RFWD3, RFX1, RFX2, RGL3, RGP1, RGS10, RGS12, RGS19, RGS5, RHBDD2, RHBDF2, RHEB,
RHNO1, RHOBTB3, RHOC, RHOF, RHOQ, RIC8B, RICTOR, RILP, RIN3, RIOK2, RIOK3, RIPK4, RIPOR1, RIPOR3, RMC1, RMDN2, RMDN3, RNASE11, RNASEH1, RNASET2, RNF10, RNF123, RNF13, RNF144B, RNF157,
RNF19A, RNF207, RNF215, RNF217, RNF224, RNF31, RNF32, RNF4, RNF41, RNFT1, RNLS, ROBO3, ROM1, ROR2, RP1L1, RPL13, RPL23A, RPL27A, RPL28, RPL37A, RPL3L, RPL6, RPLP1, RPLP2, RPP25,
RPRD2, RPS10, RPS14, RPS16, RPS21, RPS29, RPS6KA2, RPS6KL1, RRAD, RRAS, RRBP1, RRM2, RRP1B, RRP8, RSAD1, RSPH14, RSPRY1, RSRP1, RTBDN, RTEL1, RTEL1-TNFRSF6B, RTKN, RTN2, RTN4, RTN4R,
RUBCNL, RUNX3, RUSC1, RUSC2, RUSF1, RXRB, RYK, S100A10, S100A16, S100A2, S100A5, SAA1, SACK1A, SACK1E, SACK1G, SALL1, SAMD11, SAP130, SAR1B, SARAF, SART3, SAT2, SATB2, SAXO1, SBDS,
SBF1, SBK2, SBNO2, SCAF11, SCAMP3, SCAMP4, SCGB1D2, SCN8A, SCNN1A, SCNN1B, SCNN1D, SCOC, SCRIB, SCRT1, SCRT2, SCYL1, SCYL3, SDC2, SDC3, SDCBP, SDHAF2, SDK2, SDS, SEC11A, SEC14L2,
SEC14L5, SEC24A, SEC24B, SEC31A, SEC31B, SECISBP2, SEH1L, SEL1L, SELE, SELENOW, SEMA3B, SEMA3C, SEMA4B, SEMA6C, SENP8, SEPTIN2, SEPTIN9, SERBP1, SERINC2, SERPINA1, SERPINB6, SERPINB9, SERPIND1, SERPINE1, SERTAD2,
SESN1, SETD2, SETD4, SETD6, SETD9, SEZ6, SF3B2, SF3B6, SFXN4, SGCA, SGK1, SGMS2, SGO1, SGSM1, SGSM2, SH2B3, SH2D2A, SH2D3C, SH2D4A, SH2D5, SH3BGR, SH3BP2, SH3BP4, SH3BP5, SH3BP5L,
SH3D19, SH3RF3, SH3TC1, SH3YL1, SHANK2, SHARPIN, SHBG, SHC1, SHC4, SHISA5, SHOC2, SHPRH, SHROOM3, SHTN1, SIGIRR, SIN3A, SIN3B, SIPA1, SIRAL2, SIRT2, SIRT7, SIX1, SIX2, SIX4, SKA1,
SKIDA1, SKIL, SKOR1, SLA, SLC10A3, SLC11A2, SLC12A4, SLC12A8, SLC16A1, SLC16A3, SLC16A4, SLC16A5, SLC17A9, SLC18B1, SLC19A2, SLC19A3, SLC1A5, SLC1A7, SLC22A15, SLC22A23, SLC22A3, SLC22A5, SLC25A1, SLC25A12, SLC25A16,
SLC25A19, SLC25A25, SLC25A32, SLC25A36, SLC25A37, SLC25A39, SLC25A42, SLC25A44, SLC25A45, SLC25A46, SLC25A5, SLC25A6, SLC27A2, SLC29A1, SLC2A11, SLC2A4, SLC33A2, SLC35A2, SLC35A4, SLC35B2, SLC35E1, SLC35F6, SLC37A1, SLC37A2, SLC37A3,
SLC38A1, SLC39A7, SLC41A3, SLC44A1, SLC44A2, SLC45A4, SLC47A1, SLC47A2, SLC48A1, SLC49A3, SLC51B, SLC52A2, SLC5A5, SLC66A1, SLC67A1, SLC6A3, SLC6A6, SLC7A6, SLC8B1, SLC9A2, SLC9A6, SLC9A8, SLC9D1, SLCO2A1, SLCO3A1,
SLF1, SLF2, SLTM, SLU7, SMAD3, SMAD5, SMAD7, SMAD9, SMAGP, SMARCA1, SMARCA2, SMARCC2, SMARCD2, SMARCD3, SMC6, SMG7, SMIM10, SMIM10L1, SMIM10L2A, SMIM10L2B, SMIM20, SMNDC1, SMPD3, SMTNL2, SNAI1,
SNAI2, SNAPC2, SNCAIP, SNCG, SND1, SNRK, SNRPA1, SNRPC, SNTB2, SNX14, SNX19, SNX24, SNX29, SNX33, SNX6, SNX8, SNX9, SOCS2, SOD2, SOD3, SORBS3, SOS1, SOX12, SOX5, SOX6,
SOX7, SP140L, SP3, SPACA4, SPACA9, SPAG4, SPANXB1, SPATA1, SPATA12, SPATA31G1, SPATA7, SPATS2, SPEF2, SPEG, SPG7, SPHK1, SPIDR, SPIN1, SPIRE1, SPIRE2, SPNS2, SPNS3, SPOCD1, SPOCK2, SPPL2A,
SPRED2, SPRED3, SPRY1, SPRY2, SPRY4, SPRYD7, SPSB1, SPSB3, SPTB, SPTBN2, SPTBN4, SQOR, SRC, SREBF1, SREBF2, SREK1, SRGAP3, SRP14, SRR, SRRM5, SRSF2, SRSF3, SRSF5, SRSF6, SRSF9,
SRXN1, SS18, SS18L1, SSH1, SSNA1, ST3GAL1, ST3GAL4, ST3GAL5, ST6GALNAC2, STAB1, STAC, STAM, STARD10, STARD5, STAT1, STAT4, STAT5A, STAT5B, STAT6, STC2, STEAP3, STING1, STK10, STK11, STK24,
STK3, STK38L, STK40, STOX2, STPG1, STPG4, STRADB, STRN4, STUB1, STX16, STX16-NPEPL1, STX18, STX8, STXBP1, STXBP2, SUCLA2, SUDS3, SULF1, SULT1A1, SULT1A2, SULT1C2, SUN1, SUPT3H, SUPT5H, SVIP,
SYBU, SYDE2, SYNJ2, SYNPO2L, SYT12, SYT8, SYVN1, TACC1, TACC2, TACC3, TACO1, TAFAZZIN, TAGLN2, TALDO1, TAOK1, TARS1, TARS3, TAS2R1, TASOR2, TATDN1, TBC1D10B, TBC1D24, TBC1D26, TBC1D28, TBC1D4,
TBC1D8, TBKBP1, TBL1XR1, TBX1, TBX2, TCAF1, TCAP, TCEA1, TCEA2, TCF12, TCF25, TCF7L1, TCIRG1, TCTA, TDG, TEAD4, TEC, TECPR1, TECPR2, TEF, TEKT1, TENT2, TENT4A, TERT, TES,
TESK1, TEX14, TEX22, TEX9, TFAP2A, TFAP2C, TFDP1, TFF1, TFF2, TFG, TFRC, TGFA, TGFBI, TGFBR3, TGFBRAP1, TGM2, TGM5, TH, THADA, THAP3, THAP9, THEM4, THRB, THSD4, THSD8,
THUMPD3, TICAM1, TICAM2, TIGD1, TIGD3, TIGD5, TIMM10B, TIPARP, TIPIN, TJP1, TK2, TKT, TLCD1, TLCD5, TLE1, TLK2, TM4SF1, TM6SF2, TM7SF2, TMA16, TMBIM1, TMC6, TMEM105, TMEM120A, TMEM121B,
TMEM129, TMEM131L, TMEM132A, TMEM132E, TMEM144, TMEM150A, TMEM167B, TMEM171, TMEM184B, TMEM186, TMEM200B, TMEM222, TMEM229B, TMEM231, TMEM232, TMEM234, TMEM238L, TMEM240, TMEM248, TMEM250, TMEM253, TMEM259, TMEM266, TMEM268, TMEM35B,
TMEM42, TMEM44, TMEM50B, TMEM52B, TMEM62, TMEM64, TMEM65, TMEM70, TMEM87B, TMEM91, TMOD3, TMPRSS3, TMSB4X, TMT1B, TMUB1, TNC, TNFRSF10A, TNFRSF10C, TNFRSF11A, TNFRSF13C, TNFRSF14, TNFSF10, TNIP1, TNIP2, TNK2,
TNNC1, TNPO2, TNRC6A, TNS1, TOGARAM2, TOM1, TOM1L1, TOM1L2, TONSL, TOP1MT, TOR1AIP1, TP53BP2, TP53I11, TP53I3, TP53INP2, TP63, TPBG, TPBGL, TPD52, TPD52L1, TPD52L2, TPGS2, TPP1, TPRA1, TPRG1,
TRA2A, TRA2B, TRAF1, TRAF3, TRAF4, TRAK2, TRAM2, TRANK1, TRAPPC9, TRBV11-3, TRBV7-2, TRBV7-3, TRBV7-9, TRDMT1, TRHDE, TRIM11, TRIM14, TRIM2, TRIM25, TRIM31, TRIM32, TRIM47, TRIM52, TRIM54, TRIM6,
TRIM6-TRIM34, TRIM62, TRIM63, TRIM8, TRIOBP, TRIP10, TRMT1, TRMT11, TRMT44, TRMT61A, TRMT9B, TRPA1, TRPC4AP, TRPT1, TRPV3, TRUB2, TSC1, TSC22D1, TSLIG2, TSPAN10, TSPAN4, TSR1, TSSK3, TTC21A, TTC23,
TTC38, TTC39A, TTC39B, TTC39C, TTC7A, TTI2, TTLL11, TTLL9, TUBA1A, TUBA1C, TUBA4A, TUBB4B, TUBD1, TUBG1, TULP3, TUSC1, TVP23A, TVP23B, TWNK, TXNDC5, TXNRD1, TXNRD2, TYK2, TYMS, TYSND1,
TYW1, TZMP1, UAP1L1, UBA1, UBA2, UBALD1, UBB, UBC, UBE2C, UBE2D3, UBE2E1, UBE2I, UBE2J2, UBE2N, UBE2V2, UBE2W, UBE3A, UBFD1, UBL7, UBQLN4, UBR4, UBR7, UBTF, UBXN2A, UBXN4,
UCKL1, UCN2, UCP2, UFSP2, UGGT1, UIMC1, ULK4, UNC13A, UNC13D, UNC45A, UNC5A, UNC79, UNKL, UPF1, UPF3A, UPK3A, UPP1, UQCC5, UQCRH, URB1, URGCP, USF2, USH1G, USHBP1, USP1,
USP14, USP16, USP28, USP33, USP39, USP40, USP53, USP9X, USPL1, UTP11, UTP3, UTRN, UXS1, VAC14, VAMP3, VANGL1, VARS1, VASN, VASP, VAV2, VCP, VCPKMT, VEGFA, VEPH1, VGLL4,
VILL, VIM, VIPR1, VMA12, VPS11, VPS18, VPS26C, VPS28, VPS33B, VPS35, VPS41, VPS8, VPS9D1, VRTN, VSIG10, VSIG10L, VWA2, VWA3B, WAC, WAS, WBP11, WBP4, WDPCP, WDR1, WDR20,
WDR36, WDR45, WDR45B, WDR6, WDR77, WDR81, WDR89, WDR91, WEE1, WFDC2, WFDC3, WFIKKN2, WIPI2, WNT1, WNT16, WNT5B, WRAP73, WSB2, WT1, WWC1, WWC2, WWC3, WWP1, WWP2, WWTR1,
XKR6, XPA, XPNPEP1, XXYLT1, YAF2, YARS1, YBEY, YIF1A, YJU2B, YPEL4, YTHDF2, YWHAZ, ZBED6, ZBTB1, ZBTB11, ZBTB18, ZBTB20, ZBTB21, ZBTB25, ZBTB37, ZBTB38, ZBTB40, ZBTB5, ZBTB7B, ZC2HC1C,
ZC3H11A, ZC3H14, ZC3H7A, ZC3HAV1, ZCCHC18, ZCCHC2, ZCCHC8, ZDHHC14, ZDHHC8, ZFAND3, ZFAND4, ZFAND5, ZFAND6, ZFP2, ZFYVE16, ZFYVE28, ZGPAT, ZHX1, ZHX1-C8orf76, ZHX3, ZKSCAN2, ZKSCAN8, ZMAT3, ZMIZ2, ZMYM6,
ZMYND11, ZMYND8, ZNF114, ZNF12, ZNF133, ZNF140, ZNF146, ZNF174, ZNF175, ZNF219, ZNF225, ZNF23, ZNF230, ZNF256, ZNF263, ZNF276, ZNF280D, ZNF3, ZNF302, ZNF32, ZNF337, ZNF346, ZNF358, ZNF383, ZNF395,
ZNF41, ZNF414, ZNF418, ZNF419, ZNF43, ZNF432, ZNF438, ZNF441, ZNF48, ZNF491, ZNF501, ZNF503, ZNF513, ZNF519, ZNF524, ZNF529, ZNF532, ZNF551, ZNF552, ZNF565, ZNF576, ZNF584, ZNF600, ZNF605, ZNF606,
ZNF619, ZNF621, ZNF623, ZNF627, ZNF639, ZNF644, ZNF664, ZNF669, ZNF670, ZNF670-ZNF695, ZNF696, ZNF703, ZNF710, ZNF721, ZNF736, ZNF746, ZNF76, ZNF768, ZNF775, ZNF776, ZNF792, ZNF823, ZNF839, ZNF862, ZNF91,
ZNRF1, ZSCAN2, ZSCAN9, ZSWIM5, ZSWIM8
